Organism: Homo sapiens
Source: Gene Ontology annotations
Aspect: molecular function
Evidence codes: IBA biological aspect of ancestor; IEA electronic annotation

Genes annotated directly (2):
- DR1 (down-regulator of transcription 1): enables, IEA
- TBPL1 (TATA-box binding protein like 1): enables, IBA

Further genes annotated to more specific terms (68):
GTF2F1, GTF2A2, TAF9, TAF3, TAF2, TAF1C, TAF11L14, TAF4B, SNAPC4, TAF4, SNAPC5, GTF2E2, GTF3C3, GTF2A1, TAF11L11, TAF7L, TAF10, GTF2H3, TAF11L13, TAF11L10, RRN3P1, GTF3C1, GTF3C5, LINC02218, TAF11L3,
RRN3, GTF2E1, TAF11L5, UBTFL6, GTF3C2, TAF1L, TAF9B, CCNH, TBPL2, TAF11L8, TAF11L12, TBP, TAF11L4, DRAP1, PRRX1, GTF2H4, SNAPC2, BRF1, TAF7, SNAPC3, TAF11L7, GTF2H2, UBTF, TAF11, TAF6,
TAF11L2, GTF2H2C, RRN3P2, BRF2, TAF5, TAF11L6, GTF2B, TAF1, TAF6L, TAF12, TAF13, GTF3C6, SNAPC1, TAF11L9, GTF3C4, UBTFL1, GTF2F2, TAF8

GO term: general transcription initiation factor activity
A molecular function required for core promoter activity that mediates the assembly of the RNA polymerase holoenzyme at promoter DNA to form the pre-initiation complex (PIC). General transcription factors (GTFs) bind to and open promoter DNA, initiate RNA synthesis and stimulate the escape of the polymerase from the promoter. Not all subunits of the general transcription factor are necessarily present at all promoters to initiate transcription. GTFs act at each promoter, although the exact subunit composition at individual promoters may vary.
Identifier: GO:0140223
Synonyms: basal transcription factor activity; general transcription factor activity; GTF activity
Parent terms: is a molecular_function
Child terms with annotated genes: RNA polymerase III general transcription initiation factor activity (12); RNA polymerase I general transcription initiation factor activity (8); RNA polymerase II general transcription initiation factor activity (55)
